Organism: Xenopus tropicalis
Source: Gene Ontology annotations
Aspect: molecular function
Evidence codes: IBA biological aspect of ancestor; IEA electronic annotation

Genes annotated directly (2):
- desi2 (desumoylating isopeptidase 2): enables, IBA
- desi2l (desumoylating isopeptidase 2 like): enables, IBA

Genes annotated directly: enables, IEA (4):
- uchl3 (ubiquitin C-terminal hydrolase L3)
- josd2 (Josephin domain containing 2)
- eif3f (eukaryotic translation initiation factor 3 subunit F)
- josd1 (Josephin domain containing 1)

Further genes annotated to more specific terms (83):
- zup1 (zinc finger containing ubiquitin peptidase 1)
- stambp (STAM binding protein)
- otud5
- otud3
- usp19 (ubiquitin specific peptidase 19)
- otulin
- usp8 (ubiquitin specific peptidase 8)
- usp28 (ubiquitin specific peptidase 28)
- vcpip1 (valosin containing protein (p97)/p47 complex interacting protein 1)
- usp12 (ubiquitin specific peptidase 12)
- otub1
- usp44 (ubiquitin specific peptidase 44)
- mindy4b (to MINDY family member 4)
- usp25 (ubiquitin specific peptidase 25)
- uchl5 (ubiquitin C-terminal hydrolase L5)
- yod1
- otud4
- LOC100489307 (ubiquitin carboxyl-terminal hydrolase CYLD)
- LOC101735032 (ubiquitin carboxyl-terminal hydrolase 17-like protein D)
- usp45 (ubiquitin specific peptidase 45)
- usp39 (ubiquitin specific peptidase 39)
- mindy3
- usp33 (ubiquitin specific peptidase 33)
- usp47 (ubiquitin specific peptidase 47)
- brcc3 (BRCA1/BRCA2-containing complex subunit 3)
- usp36 (ubiquitin specific peptidase 36)
- LOC116410989
- usp40 (ubiquitin specific peptidase 40)
- usp21 (ubiquitin specific peptidase 21)
- LOC116412254 (ubiquitin carboxyl-terminal hydrolase 40-like)
- usp35 (ubiquitin specific peptidase 35)
- usp53 (ubiquitin specific peptidase 53)
- usp3 (ubiquitin specific peptidase 3)
- usp13 (ubiquitin specific peptidase 13)
- usp9x (ubiquitin specific peptidase 9 X-linked)
- usp49 (ubiquitin specific peptidase 49)
- otud7a
- usp7 (ubiquitin specific peptidase 7 (herpes virus-associated))
- usp18 (ubiquitin specific peptidase 18)
- usp31 (ubiquitin specific peptidase 31)
- usp30 (ubiquitin specific peptidase 30)
- usp32 (ubiquitin specific peptidase 32)
- otud6b
- alg13 (ALG13 UDP-N-acetylglucosaminyltransferase subunit)
- psmd14 (proteasome 26S subunit, non-ATPase 14)
- otud1
- LOC100488183 (ubiquitin carboxyl-terminal hydrolase CYLD)
- usp16 (ubiquitin specific peptidase 16)
- otub2
- usp15 (ubiquitin specific peptidase 15)
- uchl1 (ubiquitin C-terminal hydrolase L1)
- LOC116407691 (ubiquitin carboxyl-terminal hydrolase 26-like)
- bap1
- usp54 (ubiquitin specific peptidase 54)
- zranb1 (zinc finger RANBP2-type containing 1)
- usp38 (ubiquitin specific peptidase 38)
- atxn3 (ataxin 3)
- otud7b
- usp1 (ubiquitin specific peptidase 1)
- usp42 (ubiquitin specific peptidase 42)
- usp22 (ubiquitin specific peptidase 22)
- phf21a (PHD finger protein 21A)
- mindy2
- usp12b (ubiquitin specific peptidase 12b)
- mindy4
- usp14 (ubiquitin specific peptidase 14)
- usp4 (ubiquitin specific peptidase 4)
- LOC116410988 (ubiquitin carboxyl-terminal hydrolase 36-like)
- usp5 (ubiquitin specific peptidase 5)
- stambpl1 (STAM binding protein like 1)
- usp24 (ubiquitin specific peptidase 24)
- usp10 (ubiquitin specific peptidase 10)
- usp48 (ubiquitin specific peptidase 48)
- mindy1
- LOC108644520 (ubiquitin carboxyl-terminal hydrolase 40)
- cyld
- usp43 (ubiquitin specific peptidase 43)
- usp20 (ubiquitin specific peptidase 20)
- usp2 (ubiquitin specific peptidase 2)
- usp34 (ubiquitin specific peptidase 34)
- LOC108645187 (ubiquitin carboxyl-terminal hydrolase 40)
- usp37 (ubiquitin specific peptidase 37)
- usp42l (ubiquitin carboxyl-terminal hydrolase 42-like)

GO term: deubiquitinase activity
An isopeptidase activity that cleaves ubiquitin from a target protein to which it is conjugated.
Identifier: GO:0101005
Synonyms: ubiquitinyl hydrolase activity
Parent terms: is a ubiquitin-like protein peptidase activity
Child terms with annotated genes: cysteine-type deubiquitinase activity (84); K63-linked deubiquitinase activity (8); metal-dependent deubiquitinase activity (5); histone deubiquitinase activity (2); K48-linked deubiquitinase activity (5)
